# Monocytes, Lung

Organism: Homo sapiens
Source: singleCellBase
Tissue: Lung

Markers, PMID 31917836 (2):
ITGAM CD14

Markers, PMID 33382972 (3):
- C1orf56 (chromosome 1 open reading frame 56)
- CTNNB1 (catenin beta 1)
- CDC42SE1 (CDC42 small effector 1)

Markers, PMID 31033233 (36):
- APOBEC3A (apolipoprotein B mRNA editing enzyme catalytic subunit 3A)
- ASAH1 (N-acylsphingosine amidohydrolase 1)
- CD14 (CD14 molecule)
- CD300E (CD300e molecule)
- CD300LB (CD300 molecule like family member b)
- CD300LF (CD300 molecule like family member f)
- CD33 (CD33 molecule)
- CSF2RA (colony stimulating factor 2 receptor subunit alpha)
- CSF3R (colony stimulating factor 3 receptor)
- CTSW (cathepsin W)
- CXCR5 (C-X-C motif chemokine receptor 5)
- DAG1 (dystroglycan 1)
- DOK1 (docking protein 1)
- ERBB2 (erb-b2 receptor tyrosine kinase 2)
- FCGA1B
- FCGR1A (Fc gamma receptor Ia)
- FCGR1BP (Fc gamma receptor Ib, pseudogene)
- FCGR1CP (Fc gamma receptor Ic, pseudogene)
- FCGR3A (Fc gamma receptor IIIa)
- FCN1 (ficolin 1)
- G0S2 (G0/G1 switch 2)
- GNLY (granulysin)
- HLA-DRA (major histocompatibility complex, class II, DR alpha)
- IL2RB (interleukin 2 receptor subunit beta)
- ITGAM (integrin subunit alpha M)
- LAIR2 (leukocyte associated immunoglobulin like receptor 2)
- LIPA (lipase A, lysosomal acid type)
- LY
- MPT
- NEAT1 (nuclear paraspeckle assembly transcript 1)
- PLAUR (plasminogen activator, urokinase receptor)
- S100A8 (S100 calcium binding protein A8)
- S100A9 (S100 calcium binding protein A9)
- TREM1 (triggering receptor expressed on myeloid cells 1)
- TSPAN14 (tetraspanin 14)
- VCAN (versican)

Markers, PMID 31917836 (2):
- CD14 (CD14 molecule)
- FCGR3B (Fc gamma receptor IIIb)

Markers, PMID 31405848 (3):
- FCN1 (ficolin 1)
- IL1B (interleukin 1 beta)
- IL1R2 (interleukin 1 receptor type 2)

Markers, PMID 31892341 (3):
CD14 FCN1 VCAN

Markers, PMID 32042191 (20):
- CCR1 (C-C motif chemokine receptor 1)
- CD14 (CD14 molecule)
- CD163 (CD163 molecule)
- CD33 (CD33 molecule)
- CSF1R (colony stimulating factor 1 receptor)
- CYBB (cytochrome b-245 beta chain)
- FCGR1A (Fc gamma receptor Ia)
- FCGR1BP (Fc gamma receptor Ib, pseudogene)
- FCGR2A (Fc gamma receptor IIa)
- FCGR3A (Fc gamma receptor IIIa)
- ISG15 (ISG15 ubiquitin like modifier)
- ITGAM (integrin subunit alpha M)
- ITGAX (integrin subunit alpha X)
- LILRB2 (leukocyte immunoglobulin like receptor B2)
- PECAM1 (platelet and endothelial cell adhesion molecule 1)
- PILRA (paired immunoglobin like type 2 receptor alpha)
- S100A12 (S100 calcium binding protein A12)
- S100A8 (S100 calcium binding protein A8)
- S100A9 (S100 calcium binding protein A9)
- TFRC (transferrin receptor)

Markers, PMID 31917836 (2):
- FCGR3B (Fc gamma receptor IIIb)
- CD14 (CD14 molecule)

Markers, PMID 33382972 (4):
NEAT1, MALAT1, MT-ND, MT-CO

Markers, PMID 32479746 (1):
FCN1

Markers, PMID 32580738 (2):
CD86, CD14

Markers, PMID 33116313 (3):
Gr-1low ITGAM PTPRC

Markers, PMID 33382972 (6):
CD14, LYZ, S100A12, S100A8, S100A9, VCAN

Markers, PMID 33382972 (4):
AIF1, FCGR3A, CD52, LST1

Markers, PMID 33382972 (8):
CD69, HLA-DPB1, HLA-DQ, HLA-DR, ITGAM, LGALS2, MS4A6A, PTPRC

Subtypes: Classical monocytes; CTNNB1 monocytes; Intermediate monocytes; Nonclassical monocytes; Oxphos monocytes; CD14 CD16 monocytes; CD16 monocytes; HLA-DRhi monocytes
Papers: Dynamics of Human monocytes and airway macrophages during healthy aging and after transplant | Distinct developmental pathways from blood monocytes generate Human lung macrophage diversity | Dissecting intratumoral myeloid cell plasticity by single cell RNA-seq | Single-cell analysis reveals fibroblast heterogeneity and myofibroblasts in systemic sclerosis-associated interstitial lung disease | scRNA-seq assessment of the Human lung, spleen, and esophagus tissue stability after cold preservation
